# excretory gland cell

Organism: Caenorhabditis elegans
Source: Alliance of Genome Resources curated wild-type expression

gland cell of the secretory-excretory system, sends processes to ring, opens into excretory duct.

Genes expressed here (56):
- unc-64 (Syntaxin-1A homolog): (Nematoda Life Stage, in situ reporter) PMID:9614171; (Nematoda Life Stage, in situ reporter) PMID:26291158
- F54G2.1 (BAI1-associated protein 3): (Nematoda Life Stage, in situ reporter) PMID:15338614
- syd-2 (Liprin-alpha): (Nematoda Life Stage, in situ reporter) PMID:26291158
- ric-4 (Synaptosomal-associated protein): (Nematoda Life Stage, in situ reporter) PMID:26291158
- nhr-76 (Nuclear hormone receptor family member nhr-76): (Nematoda Life Stage, in situ reporter) PMID:10545240
- gcy-20 (Receptor-type guanylate cyclase gcy-20): (Nematoda Life Stage, in situ reporter) PMID:16547101
- nhr-156 (Nuclear Hormone Receptor family): (Nematoda Life Stage, in situ reporter) PMID:17244357
- ckb-2 (Choline kinase B2): (Nematoda Life Stage, in situ reporter) PMID:15338614
- T26E3.4 (RWD domain-containing protein): (adult Ce, in situ reporter) PMID:20226563; (larva Ce, in situ reporter) PMID:20226563
- hpo-11 (Protein kinase domain-containing protein): (Nematoda Life Stage, in situ reporter) PMID:15338614
- F33H2.3 (Acidic leucine-rich nuclear phosphoprotein 32-related protein 1): (Nematoda Life Stage, in situ reporter) PMID:15338614
- pezo-1 (Piezo-type mechanosensitive ion channel component 1): (Nematoda Life Stage, in situ reporter) PMID:35100363
- tbb-1 (Tubulin beta chain): (Nematoda Life Stage, in situ reporter) PMID:26291158
- fmo-5 (Flavin-containing monooxygenase): (Nematoda Life Stage, in situ reporter) PMID:15716098
- nstp-4 (UDP-N-acetylglucosamine/UDP-N-acetylgalactosaminetransporter nstp-4): (Nematoda Life Stage, in situ reporter) PMID:15338614
- snt-1 (C2 domain-containing protein;Synaptotagmin-1): (Nematoda Life Stage, in situ reporter) PMID:26291158
- acn-1 (Inactive angiotensin-converting enzyme-related protein): (Nematoda Life Stage, in situ reporter) PMID:16122351
- bus-18 (Lysophosphatidylinositol acyltransferase 10): (Nematoda Life Stage, in situ reporter) PMID:19035336
- ttr-11 (Transthyretin-like family protein): (L1 larva Ce, in situ reporter) PMID:30082731
- fmo-1 (Flavin-containing monooxygenase): (Nematoda Life Stage, in situ reporter) PMID:15716098
- unc-11 (Phosphatidylinositol-binding clathrin assembly protein unc-11): (Nematoda Life Stage, in situ reporter) PMID:26291158
- wrk-1 (Ig-like domain-containing protein): (Nematoda Life Stage, in situ reporter) PMID:17027485
- crt-1 (Calreticulin): (Nematoda Life Stage, in situ reporter) PMID:17651753
- gcy-12 (Receptor-type guanylate cyclase gcy-12): (Nematoda Life Stage, in situ reporter) PMID:26434723
- unc-31 (Calcium-dependent secretion activator): (Nematoda Life Stage, in situ reporter) PMID:26291158
- nhr-213 (Nuclear Hormone Receptor family;Nuclear hormone receptor family member nhr-213): (Nematoda Life Stage, in situ reporter) PMID:17244357
- nsf-1 (Vesicle-fusing ATPase): (Nematoda Life Stage, in situ reporter) PMID:26291158
- fmo-2 (Flavin-containing monooxygenase): (Nematoda Life Stage, in situ reporter) PMID:15716098
- mdt-15 (Mediator of RNA polymerase II transcription subunit 15): (Nematoda Life Stage, in situ reporter) PMID:15338614
- unc-71 (Disintegrin and metalloproteinase domain-containing protein unc-71): (Nematoda Life Stage, in situ reporter) PMID:12783787
- rpl-28 (Large ribosomal subunit protein eL28): (Nematoda Life Stage, in situ reporter) PMID:15338614
- pdi-6 (Protein disulfide-isomerase A6 homolog): (Nematoda Life Stage, in situ reporter) PMID:15338614
- dop-1 (Dopamine receptor 1): (Nematoda Life Stage, in situ reporter) PMID:14568548
- glb-18 (Globin domain-containing protein): (Nematoda Life Stage, in situ reporter) PMID:15338614
- nhr-57 (Nuclear hormone receptor family member nhr-57): (Nematoda Life Stage, in situ reporter) PMID:10545240
- C06G1.1 (Lipid-binding serum glycoprotein C-terminal domain-containing protein): (L4 larva Ce, in situ reporter) PMID:25317948
- snb-1 (Synaptobrevin-1): (Nematoda Life Stage, in situ reporter) PMID:26291158
- sams-5 (putative S-adenosylmethionine synthase 5): (Nematoda Life Stage, in situ reporter) PMID:15338614
- rgef-1 (Ras guanyl-releasing protein 3): (Nematoda Life Stage, in situ reporter) PMID:26291158
- tre-2 (Trehalase): (Nematoda Life Stage, in situ reporter) PMID:15338614
- tat-2 (Phospholipid-transporting ATPase): (Nematoda Life Stage, in situ reporter) PMID:22438816
- nhr-58 (Nuclear receptor domain-containing protein): (Nematoda Life Stage, in situ reporter) PMID:17244357
- daf-6 (SSD domain-containing protein): (Nematoda Life Stage, in situ reporter) PMID:15935778
- rpl-12 (Large ribosomal subunit protein uL11): (Nematoda Life Stage, in situ reporter) PMID:15338614
- manf-1 (Mesencephalic astrocyte-derived neurotrophic factor homolog): (L4 larva Ce, in situ reporter) PMID:30147641
- mir-82 (miscRNA): (all stages Ce, in situ reporter) PMID:20226079
- aat-1 (Large neutral amino acids transporter small subunit 1): (Nematoda Life Stage, in situ reporter) PMID:15338614
- sel-9 (Suppressor/enhancer of lin-12 protein 9): (Nematoda Life Stage, in situ reporter) PMID:15338614
- syx-5 (Putative syntaxin-5): (Nematoda Life Stage, in situ reporter) PMID:15338614
- ric-19 (Resistance to inhibitors of cholinesterase protein 19): (Nematoda Life Stage, in situ reporter) PMID:11029035
- lim-6 (LIM/homeobox protein lim-6): (Nematoda Life Stage, in situ reporter) PMID:12952888
- nhr-112 (Nuclear receptor domain-containing protein): (Nematoda Life Stage, in situ reporter) PMID:15338614
- svh-5 (ETS domain-containing protein;Ets-domain protein): (Nematoda Life Stage, in situ reporter) PMID:15338614
- unc-108 (Ras-related protein Rab-2): (Nematoda Life Stage, in situ reporter) PMID:26291158
- ser-2 (G-protein coupled receptors family 1 profile domain-containing protein;Tyramine receptor Ser-2): (Nematoda Life Stage, in situ reporter) PMID:14568548
- nfm-1 (FERM domain-containing protein): (Nematoda Life Stage, in situ reporter) PMID:11997343

Further genes annotated to more specific terms (1):
efn-2

Identifier: WBbt:0005776
Parent terms: is a gland cell; is a syncytium; part of excretory system
Child terms with annotated genes: exc_gl_R nucleus (1); exc_gl_L nucleus (1)
